Organism: Homo sapiens
Source: Harmonizome dataset GO Molecular Function Annotations 2023
Set type: molecular function
Association: gene-molecular function associations from curated gene annotations
Measurement: association by literature curation

Genes (37):
- BRS3 (bombesin receptor subtype 3)
- GAL (galanin and GMAP prepropeptide)
- GALR1 (galanin receptor 1)
- GALR2 (galanin receptor 2)
- GALR3 (galanin receptor 3)
- GPR143 (G protein-coupled receptor 143)
- GPR151 (G protein-coupled receptor 151)
- GPR171 (G protein-coupled receptor 171)
- GPR37 (G protein-coupled receptor 37)
- GPR83 (G protein-coupled receptor 83)
- GRPR (gastrin releasing peptide receptor)
- HCRTR2 (hypocretin receptor 2)
- KISS1R (KISS1 receptor)
- MCHR1 (melanin concentrating hormone receptor 1)
- NMBR (neuromedin B receptor)
- NMUR1 (neuromedin U receptor 1)
- NMUR2 (neuromedin U receptor 2)
- NPFFR1 (neuropeptide FF receptor 1)
- NPSR1 (neuropeptide S receptor 1)
- NPY1R (neuropeptide Y receptor Y1)
- NPY2R (neuropeptide Y receptor Y2)
- NPY5R (neuropeptide Y receptor Y5)
- NPY6RP (neuropeptide Y receptor Y6, pseudogene)
- NTSR1 (neurotensin receptor 1)
- NTSR2 (neurotensin receptor 2)
- OPRM1 (opioid receptor mu 1)
- PRLHR (prolactin releasing hormone receptor)
- SORCS1 (sortilin related VPS10 domain containing receptor 1)
- SORCS2 (sortilin related VPS10 domain containing receptor 2)
- SORCS3 (sortilin related VPS10 domain containing receptor 3)
- SSTR1 (somatostatin receptor 1)
- SSTR2 (somatostatin receptor 2)
- SSTR4 (somatostatin receptor 4)
- SSTR5 (somatostatin receptor 5)
- TACR1 (tachykinin receptor 1)
- TACR2 (tachykinin receptor 2)
- TACR3 (tachykinin receptor 3)

Gene list: neuropeptide receptor activity
Combining with a neuropeptide to initiate a change in cell activity. (Gene Ontology, GO_0008188)
Link: http://amigo.geneontology.org/amigo/term/GO:0008188
